Organism: Homo sapiens
Source: DisGeNET, all sources
Class: Laboratory or Test Result

Score 0.1 to 0.3 (65):
- ADCY5 (adenylate cyclase 5)
- AMT (aminomethyltransferase)
- MYRF (myelin regulatory factor)
- TMEM258 (transmembrane protein 258)
- FOXN3 (forkhead box N3)
- CRY2 (cryptochrome circadian regulator 2)
- DGKB (diacylglycerol kinase beta)
- GCK (glucokinase)
- GCKR (glucokinase regulator)
- GIPR (gastric inhibitory polypeptide receptor)
- GLP1R (glucagon like peptide 1 receptor)
- GRB10 (growth factor receptor bound protein 10)
- FADS1 (fatty acid desaturase 1)
- MPV17 (mitochondrial inner membrane protein MPV17)
- MTNR1B (melatonin receptor 1B)
- NDUFS3 (NADH:ubiquinone oxidoreductase core subunit S3)
- POLD2 (DNA polymerase delta 2, accessory subunit)
- PPM1G (protein phosphatase, Mg2+/Mn2+ dependent 1G)
- PROX1 (prospero homeobox 1)
- RREB1 (ras responsive element binding protein 1)
- SLC2A2 (solute carrier family 2 member 2)
- TCF7L2 (transcription factor 7 like 2)
- TOP1 (DNA topoisomerase I)
- WARS1 (tryptophanyl-tRNA synthetase 1)
- WFS1 (wolframin ER transmembrane glycoprotein)
- SYMPK (symplekin scaffold protein)
- ELP1 (elongator acetyltransferase complex subunit 1)
- MADD (MAP kinase activating death domain)
- ABCB11 (ATP binding cassette subfamily B member 11)
- FADS2 (fatty acid desaturase 2)
- MRPL33 (mitochondrial ribosomal protein L33)
- BABAM2 (BRISC and BRCA1 A complex member 2)
- FCHSD2 (FCH and double SH3 domains 2)
- IGF2BP2 (insulin like growth factor 2 mRNA binding protein 2)
- YKT6 (YKT6 vesicular SNARE protein)
- ZHX3 (zinc fingers and homeoboxes 3)
- MTCH2 (mitochondrial carrier 2)
- IFT172 (intraflagellar transport 172)
- RGS17 (regulator of G protein signaling 17)
- GLS2 (glutaminase 2)
- PACSIN3 (protein kinase C and casein kinase substrate in neurons 3)
- QPCTL (glutaminyl-peptide cyclotransferase like)
- TMEM214 (transmembrane protein 214)
- CDKAL1 (CDKAL1 threonylcarbamoyladenosine tRNA methylthiotransferase)
- KBTBD4 (kelch repeat and BTB domain containing 4)
- DPYSL5 (dihydropyrimidinase like 5)
- SMCO4 (single-pass membrane protein with coiled-coil domains 4)
- TRIM54 (tripartite motif containing 54)
- SPC25 (SPC25 component of NDC80 kinetochore complex)
- G6PC2 (glucose-6-phosphatase catalytic subunit 2)
- CARD9 (caspase recruitment domain family member 9)
- CSTPP1 (centriolar satellite-associated tubulin polyglutamylase complex regulator 1)
- HKDC1 (hexokinase domain containing 1)
- ZNF512 (zinc finger protein 512)
- ARAP1 (ArfGAP with RhoGAP domain, ankyrin repeat and PH domain 1)
- LINC00261 (long independently transcribed non-coding RNA 261)
- SLC30A8 (solute carrier family 30 member 8)
- GLIS3 (GLIS family zinc finger 3)
- CERS6 (ceramide synthase 6)
- SPRYD4 (SPRY domain containing 4)
- DNLZ (DNL-type zinc finger)
- ZBED3-AS1 (ZBED3 antisense RNA 1)
- PROX1-AS1 (PROX1 antisense RNA 1)
- PLCG1-AS1 (PLCG1 antisense RNA 1)
- CAST (calpastatin)

Disease: Fasting blood sugar result
UMLS: C1261430
